Factor: NFIB (nuclear factor I B)
Species: Homo sapiens
Database: ChIP-Atlas target genes
Method: ChIP-seq peaks within 1 kb of the transcription start site, averaged over public experiments; at most 1,000 genes are listed

Genes ranked by mean peak score (1000):
ZNF530, BAZ2A, H2BC11, H2AC11, ATP2B4, TMEM18, IFI44L, TSC22D4, PNKD, FANCL, SOAT1, VWA7, YBX3, EEIG1, BAHCC1, TEF, SIX5, AHNAK, STRN3, AP4S1, APP, SYT12, SPATC1L, HSPB1, LPP,
STT3A, HIF3A, PGK1, GUCA2A, MBLAC1, RABGAP1L, MDM2, GCHFR, KCTD14, PYROXD2, WBP4, ELF1, KRT80, PIPOX, URB1, PRPSAP2, CRISPLD2, LDHA, SYT7, ZNF76, HERC5, PRKCI, ECH1, NR2C2, IDH3A,
TBC1D17, AKT1S1, SLC7A2, SP2, RIPOR3, ZP3, TUSC1, NFIL3, TSPAN3, NREP, CS, NFIA, SURF4, DLC1, NT5DC3, HBP1, RAB8A, SAAL1, MAP3K14, OGDH, CIC, ICAM1, PLS3, EGR1, PPP6R1,
RFX1, GPR35, CHD3, ATP8B3, EEF1AKMT2, SLC39A1, IRF9, CDKL2, EEF1D, ATXN7L3B, ZNF200, SLC23A1, CA1, FMO1, RPS14, MRPL34, SEMA6A, FGF1, CDON, CYP4F11, PPIL1, PROZ, DNM2, MLX, RNF19A,
ANKHD1-EIF4EBP3, ANKHD1, MFSD6, HPDL, PMVK, ZSWIM6, NLK, TIGD5, PTDSS2, SLC25A25, NAIF1, FLYWCH2, SNRNP70, PLD6, MAD2L1BP, GTPBP2, SMARCD2, MTRNR2L8, PRKAA1, ZNF484, RAB5B, NUP153, MAPKAPK3, CISH, OR2A12,
ARHGAP35, ZNF687, TSACC, CCT3, ACAT1, TRA2B, RAMAC, TPGS1, PPAT, PAICS, SLC5A5, SLC22A4, CTNNA1, MTRNR2L2, ATAD2, SELENBP1, SWAP70, LTBP3, LAMB3, MPP2, STAT3, MTF2, UBR2, SP1, PIK3R3,
B3GNT3, REPIN1, MRPS23, TMT1A, ALDOC, ZNF180, LRCH4, FBXO24, SNRPD3, GUCD1, VPS36, CDC73, FNTA, POLR2E, SLC26A11, SGSH, MAF1, GSTP1, POP7, USP31, TTYH3, TUFT1, CBFA2T2, STARD9, POLA2,
TMEM14B, FCER2, ACSF2, STING1, RAB40C, MGP, IGSF9, DAGLB, PNRC1, EVI5L, MYC, PWWP2A, DCAF7, CYTH1, HSBP1L1, PTBP1, GINM1, MPZL3, ISOC2, LGALS14, ATP5F1B, TMCC2, SLCO2B1, PKN2, PAIP2B,
CPN2, MBNL1, ZNF335, PRMT1, TCP11L1, LPIN2, FAM184A, INTS10, AMZ1, ARHGAP19, ZNF8, IGFBP5, FBH1, ANKRD16, OLFML3, TIGD4, ARFIP1, WWOX, SLC1A5, AGR2, NFKBIA, CCN5, TOM1L2, DRC3, PPM1K,
MCIDAS, TMEM230, OXA1L, NEIL2, UBE2L3, TNIP1, CCNC, SLC19A2, CREB5, POLR2M, UGT8, RTL10, GNB1L, FLOT2, HEMK1, GGT5, GREB1, WDR54, C2orf81, TNRC18, PPM1D, FGF11, LOC114841035, FKBP2, GPR176,
SLC35E2A, RPS3, BMF, S100A13, ZFAND3, LZTS2, EML1, ABHD2, HIF1A, DNAJB5, LONRF3, PRPSAP1, MRPL3, SAMD13, AP3M2, LINS1, ASB7, MYLK4, KHSRP, PTK2, ZBED5, CAND1, ACTB, MFAP3L, RBIS,
TRIM16L, SLC25A28, SPRED1, GULP1, NPAS4, SLC25A45, GPR108, TACO1, ITM2C, VAX2, LRATD2, OSBP, XRN2, CAMP, ANAPC10, ABCE1, SLC60A2, OGG1, HES5, FOXH1, NEURL2, CTSA, LINC02907, PPP1R3F, OR6B1,
TGIF2-RAB5IF, TGIF2, ENSA, HNRNPL, SPAG7, ZYX, FAM131B, TMEM60, PHTF2, FADS2, FADS1, INPP5J, S100A1, PCDHGC3, TCERG1, RCBTB1, N4BP2L2, SVIP, FXN, NOL11, HMGCS2, NUP42, FLAD1, KANSL3, PLAT,
MOSMO, ZDHHC24, ACTN3, ZBTB40, CAV1, PJVK, CBX2, BRWD1, SECISBP2L, HEY1, PPM1J, DHX9, CIPC, TRMT10A, MTTP, IQCF6, ICMT, FAM117B, RBL1, CGGBP1, TIPARP, HOMER2, DYNC1H1, GABPB2, PFDN4,
DNAJB4, ATP6V0E1, PIK3C3, YTHDC2, STAT2, CBX5, VPS45, DDX41, RER1, MORN1, OSBPL7, ZNF609, ATP6V0D1, ST3GAL5, GPN2, TFAP4, NFXL1, TMEM160, EGR2, NGB, PGP, PHB2, RAB3GAP2, ABCA3, SLC26A7,
TNRC6A, NADK, PCOLCE2, LRRC59, CYRIB, F8A3, F8A2, F8A1, ACLY, KLF16, PKM, DRC8, PTPRD, NME1-NME2, NME1, NAA60, VPS26C, FZD2, ATF7-NPFF, ATF7, CCDC59, RAD51AP1, FERRY3, UQCC6, DMRTA2,
FBXO46, ZNF785, RNF139, SCN1A, LRIG3, MEMO1, NCBP2AS2, NCBP2, HIKESHI, LDAH, KEAP1, AURKAIP1, DGKD, PABPN1, LPAR5, ATR, IL1RAP, POLR3B, ADGRL1, RNF121, LOC100133315, EXOSC5, BCKDHA, ETDC, ZSCAN2,
CYP4F3, AKIRIN1, DNAH7, SLC35E2B, FRS2, NSD2, CYB5B, ACAD9, APTX, HMGCL, ZDHHC18, RB1, SLC33A1, IQSEC3, CEP15, KRT40, TMEM101, PNP, KXD1, EEF2K, MUS81, FREM1, TMEM170A, NDUFS2, ADAMTS4,
WDFY1, OMA1, DAB1, VGLL4, STX16, PAK4, NEUROD2, DARS2, CENPL, CACUL1, HEXIM2, E2F6, DCHS2, TUBB4B, ADIPOR2, ZNF331, RPL24, PDCD6, MFAP4, ZNF148, SELENOT, STPG1, SSBP1, NIPAL3, BEST1,
NCOR2, KRTAP9-7, KRTAP4-3, FOXRED2, MYL12A, ZFP64, PLAA, IFT74, SCOC, NDUFB3, HNRNPC, HYCC2, NAGLU, DHDDS, SIRT4, IL6, GTF3C5, BEGAIN, TMEM259, AMBP, ARHGAP24, TRIP4, RHOBTB2, NUP85, KAZN,
FZD1, BEND3, GPR137C, TGFB1I1, HCFC2, GLT8D2, RASGRP3, OARD1, INO80C, CSNK1D, TRIM35, PTK2B, H4C12, SMG9, IRF3, BCL2L12, MORF4L1, C18orf21, TULP3, REM1, GCFC2, SLC44A1, ATIC, EIF2D, SMIM22,
ITGA5, RBM25, VIRMA, LYRM2, UBFD1, MCRS1, EARS2, GATAD2A, DNMT1, NGDN, AGK, TOP6BL, VILL, RNF220, GTF2H4, ARFGEF2, RNF227, ZNF461, SEPTIN9, BCAR3, FUT7, MOV10, UBC, RGPD2, RGPD1,
KPTN, HDGFL2, FANCE, TACR1, EFHD1, TEAD2, RANBP2, DPP8, NXT2, CDK12, SDCCAG8, CEP170, IGFL4, PSMD5, AGFG1, HMGA1, RIN2, WDR74, NAA50, ATP6V1A, PTGES, HAUS5, CCDC134, ZBTB38, TEPSIN,
NDUFAF8, STARD4, TFPT, TAF13, PRPF31, ECI1, RELA, DTNB, DHX40, RBBP5, ACVR1, MZF1, NUP107, TRPM4, CDIP1, STIP1, NUP62, IL4I1, ATF5, TBC1D10B, MYL11, ZNF792, H2AZ2, G3BP1, CALML6,
ASCL5, MAP2K6, ZFAND4, SH2D5, GBA1, NUF2, HRCT1, CYP17A1, DDX18, DNAJC28, ZCWPW2, AZI2, ABCB6, GAPDH, F8, NUDCD3, MLEC, RPS29, FBXO33, DPY19L4, GABRP, SLC35C1, PBK, CDKN1A, FAM32A,
KIAA0319, ITGB3BP, EFCAB7, NFIB, GDPD3, SNRPB, CYCS, CFAP298-TCP10L, CFAP298, EIF3F, GSKIP, ATG2B, TMEM14C, MEGF6, ITIH4, SERINC2, USP35, RPH3A, KCTD21, PSMB7, LCE1F, PRKRIP1, MCOLN1, CNTLN, GIPC1,
BRD4, CAPS2, SPACA6, GADD45G, RNF149, PSMB2, U2SURP, MACROD1, JARID2, SNX15, TMEM52, NDUFS3, KBTBD4, CLIC2, PPIG, ROBO3, STARD13, KAT6B, IGF1, CREB3L2, ENOSF1, PLSCR4, ZGRF1, LARP7, PHLDB1,
MSRA, KDSR, DNAH2, BCAS3, KAT5, RPS20, SLC61A1, MCL1, RRAS, PHKG1, SVBP, ERMAP, NAGK, ORMDL3, PKD1, CLK2, TICRR, EIF4E1B, DNAJB2, BHLHE40, CCDC9B, ZSWIM3, PNPLA6, ACOT8, FANCD2,
C3orf49, BIVM, RPL21, PEX3, FUT1, ADAT2, FAM133B, DUSP1, COG3, TARBP2, ZNF155, NPY5R, GOT2, ARPC1B, TPH2, GCAT, GLI4, ESAM, RBM42, LOC645177, LINC02909, ARRDC4, MAP4, TRAF3IP2, BLOC1S1,
TARS1, CREBL2, COPS7A, GALT, FKBP5, ZNF653, IGFBP6, MTR, RNF224, ACOT11, EIF3E, SKA2, PRR11, SMG5, MTBP, MRPL13, NFATC2IP, CARHSP1, SMIM12, MPP3, EFCAB14, NUTM1, NOP10, GIPR, GPR39,
DUS4L-BCAP29, DUS4L, COG5, ZFAND1, ZBTB45, INTS12, GSTCD, SLC25A19, IGSF10, FRYL, MAFG, MC2R, SMG8, POT1, DEPTOR, SNRPB2, NDUFS7, EIF2S2, TMEM44, POLE4, RNPS1, HNRNPA1, KDM3A, PRPF6, RCBTB2,
TBC1D9, RPL37, BCLAF1, NUSAP1, H4C11, YJU2, WFIKKN1, SRSF2, MFSD11, TRMT2A, RANBP1, ATG5, PDE8A, EIF1AD, CCNYL1, BANF1, STRA6, TPCN1, SLX1B, SLX1A, BOLA2B, BOLA2, SCFD1, TDG, SULT1E1,
NBPF1, SLC6A9, SF3B6, FAM228B, MID1IP1, ZNF549, RAD54L, COX16, RPL7, RDH10, AIFM1, KPNB1, PAFAH2, GTF2H3, EIF2B1, RPS26, SYNPO, ZNF408, ARHGAP1, AARS2, CCDC88C, ZDHHC12, PSMF1, HSPH1, MYH10,
HYAL4, ZNF654, HTR5A, ZNF223, STX8, CFAP52, NAT1, FUT8, WIPI1, GTPBP3, EPS8, ATP5MC2, RORC, TRIP6, LSG1, EML2, ZNF850, UBE2Q1, PHGDH, ISY1-RAB43, ISY1, AQR, XKRX, AK2, SSR3,
HSDL2, MDC1, NRIP2, CNRIP1, VPS33A, S100A8, IFI44, XKR7, SAMD10, TIMM21, SQSTM1, FBXO15, RRM2, EIF2AK3, OTULINL, SF3A3, ZNF230, GFM1, DDAH1, SLC38A10, LOC728392, MARVELD3, USP30, TOR1AIP1, EDNRA,
PMF1-BGLAP, PMF1, PVALB, ACSS1, TRAF3IP3, SNRPE, BOLA2-SMG1P6, CACFD1, ARHGEF37, AP3S2, GRK6, DSCC1, COMMD2, INAFM2, PPDPFL, SNX16, MACIR, CCNT1, TBCB, POLR2I, ZNF235, CCAR2, KBTBD2, KANK2, TENM2,
UQCR11, EIF2S3, KCNH2, IRF2BP1, KLHL20, TIA1, GTF3C3, VPS37D, TBL1X, RGPD6, RGPD5, MAGOHB, SPATA17, GPATCH2, FLCN, FKBP1A, SSBP2, OTUD7B, MCAM, UBE2F, LMNA, KMT5C, PLP2, KDM4C, PPP4R3B,
RCC1, NEBL, NADK2, ZBTB26, FEM1A, MTHFD2L, HSP90AA1, SIRAL2, RAP2B, LTBP4, CALR3, C19orf44, WDR36, CD180, KIF13A, INKA2, DDX20, CPSF1, RPL31, OPA3, IPO4, REXO5, ERI2, EIF4A2, ARL4A,
MESP1, MAPK1IP1L, TADA1, SWSAP1, NFIX, RRP15, VTA1, NMBR, SLC35B1, GABARAP, PARL, TPR, ODR4, NME7, FRMD5, BLZF1, PUM3, CAMLG, JOSD2, SHROOM3, CFAP20, ZC3H3, TSSC4, SPAG5, FSD1,
HPF1, TM7SF3, CCDC124, YLPM1, DAP, CCSER1, GPR156, RNF43, DSTYK, LNPEP, LRRC47, PPP5D1P, CALM3, TTC7A, MCFD2, FAM220A, TOGARAM1, KLHL28, IFT52, PPP2R1A, NFATC4, HES1, FUCA2, CRKL, SELENOH
